T70-White-Adipose Female 4W
Rattus norvegicus, Enrichr library MoTrPAC 2023

Set type: genes responding to endurance training in rat tissues
Resource: https://motrpac-data.org/

Up-regulated or higher (19):
Ca2, Lao1, Hmgcs2, Ca8, Csn1s1, Fasn, Slc28a3, Crabp2, AABR07044416.2, Spacdr, LOC108348081, Fads2, Slc5a1, AABR07067882.1, Csn1s2b, Pigg, Retreg1, Qsox1, Aqp3

Down-regulated or lower (13):
Spag4 Faim Dgat2l6 Mboat7 Fam131a Dr1 Col3a1 Htr7 Cd248 Olfm1 LOC108348067 Gzmc Lce1m
